Organism: Sus scrofa
Source: Gene Ontology annotations
Aspect: biological process
Evidence codes: IEA electronic annotation

Genes annotated directly: involved in, IEA (8):
NME2, PRPS2, PRPS1, PRPSAP1, NMNAT1, PRPSAP2, NMNAT2, NMNAT3

Further genes annotated to more specific terms (139):
- A0A287A2B0
- A0A287ANB6
- A0A287AZQ6
- A0A287BMJ3
- A0A287BN31
- A0A287BQC1
- A0A287BQK5
- A0A4X1VAU5
- A0A5G2QF48
- A0A8D0RAI5
- A0A8D0YTI3
- A0A8W4F7B9
- A0A8W4F7J4
- A0A8W4FHF6
- A0A8W4FHQ9
- A0A8W4FIE7
- A0A8W4FKI6
- A0A8W4FN03
- ADA (adenosine deaminase)
- ADCY1 (adenylate cyclase 1)
- ADCY10 (adenylate cyclase 10)
- ADCY2 (adenylate cyclase 2)
- ADCY3 (adenylate cyclase 3)
- ADCY4 (adenylate cyclase 4)
- ADCY5 (adenylate cyclase 5)
- ADCY6 (adenylate cyclase 6)
- ADCY7 (adenylate cyclase 7)
- ADCY8 (adenylate cyclase 8)
- ADCY9 (adenylate cyclase 9)
- ADK (adenosine kinase)
- ADSL (adenylosuccinate lyase)
- ADSS1 (adenylosuccinate synthase 1)
- ADSS2 (adenylosuccinate synthase 2)
- AFMID (arylformamidase)
- AK1 (adenylate kinase 1)
- AK2 (adenylate kinase 2)
- AK3 (adenylate kinase 3)
- ALDOA (aldolase, fructose-bisphosphate A)
- AMPD1 (adenosine monophosphate deaminase 1)
- AMPD2 (adenosine monophosphate deaminase 2)
- AMPD3 (adenosine monophosphate deaminase 3)
- APRT (adenine phosphoribosyltransferase)
- ASPDH (aspartate dehydrogenase domain containing)
- ATIC (5-aminoimidazole-4-carboxamide ribonucleotide formyltransferase/IMP cyclohydrolase)
- ATP5F1A (ATP synthase F1 subunit alpha)
- ATP5F1B (ATP synthase F1 subunit beta)
- ATP5F1C (ATP synthase F1 subunit gamma)
- ATP5F1D (ATP synthase F1 subunit delta)
- ATP5MC1 (ATP synthase membrane subunit c locus 1)
- ATP5MC2 (ATP synthase membrane subunit c locus 2)
- ATP5MC3 (ATP synthase membrane subunit c locus 3)
- ATP5ME (ATP synthase membrane subunit e)
- ATP5MG (ATP synthase membrane subunit g)
- ATP5PB (ATP synthase peripheral stalk-membrane subunit b)
- ATP5PD (ATP synthase peripheral stalk subunit d)
- ATP5PF (ATP synthase peripheral stalk subunit F6)
- ATP5PO (ATP synthase peripheral stalk subunit OSCP)
- ATP6 (ATP synthase F0 subunit 6)
- ATP8 (ATP synthase F0 subunit 8)
- CAD (carbamoyl-phosphate synthetase 2, aspartate transcarbamylase, and dihydroorotase)
- CDA (cytidine deaminase)
- CDADC1 (cytidine and dCMP deaminase domain containing 1)
- CMPK1 (cytidine/uridine monophosphate kinase 1)
- CMPK2 (cytidine/uridine monophosphate kinase 2)
- COX11 (cytochrome c oxidase copper chaperone COX11)
- CTPS1 (CTP synthase 1)
- CTPS2 (CTP synthase 2)
- DCTD (dCMP deaminase)
- DGUOK (deoxyguanosine kinase)
- DHODH (dihydroorotate dehydrogenase (quinone))
- DTYMK (deoxythymidylate kinase)
- DUT (deoxyuridine triphosphatase)
- EEF1D (eukaryotic translation elongation factor 1 delta)
- F1SMF9
- FLAD1 (flavin adenine dinucleotide synthetase 1)
- GARS1 (glycyl-tRNA synthetase 1)
- GART (phosphoribosylglycinamide formyltransferase, phosphoribosylglycinamide synthetase, phosphoribosylaminoimidazole synthetase)
- GMPS (guanine monophosphate synthase)
- GUCY1A1 (guanylate cyclase 1 soluble subunit alpha 1)
- GUCY1A2 (guanylate cyclase 1 soluble subunit alpha 2)
- GUCY1B1 (guanylate cyclase 1 soluble subunit beta 1)
- GUCY2C (guanylate cyclase 2C)
- GUCY2D (guanylate cyclase 2D, retinal)
- GUK1 (guanylate kinase 1)
- HAAO (3-hydroxyanthranilate 3,4-dioxygenase)
- HPRT1 (hypoxanthine phosphoribosyltransferase 1)
- IDO1 (indoleamine 2,3-dioxygenase 1)
- IDO2 (indoleamine 2,3-dioxygenase 2)
- IMPDH1 (inosine monophosphate dehydrogenase 1)
- IMPDH2 (inosine monophosphate dehydrogenase 2)
- K7GS22
- KMO (kynurenine 3-monooxygenase)
- KYNU (kynureninase)
- LDHC (lactate dehydrogenase C)
- LOC100519871 (ATP synthase F(0) complex subunit C1, mitochondrial pseudogene)
- LOC100625149 (guanylate cyclase soluble subunit beta-2)
- LOC100737927 (adenylate cyclase type 10)
- MIMS2 (mitochondrial inner membrane scaffold 2)
- NADK (NAD kinase)
- NADK2 (NAD kinase 2, mitochondrial)
- NADSYN1 (NAD synthetase 1)
- NAMPT (nicotinamide phosphoribosyltransferase)
- NAPRT (nicotinate phosphoribosyltransferase)
- NME1 (NME/NM23 nucleoside diphosphate kinase 1)
- NME3 (NME/NM23 nucleoside diphosphate kinase 3)
- NME4 (NME/NM23 nucleoside diphosphate kinase 4)
- NME5 (NME/NM23 family member 5)
- NME6 (NME/NM23 nucleoside diphosphate kinase 6)
- NME7 (NME/NM23 family member 7)
- NME9 (NME/NM23 family member 9)
- NMRK2 (nicotinamide riboside kinase 2)
- NPPA (natriuretic peptide A)
- NPPB (natriuretic peptide B)
- NPPC (natriuretic peptide C)
- NPR1 (natriuretic peptide receptor 1)
- NPR2 (natriuretic peptide receptor 2)
- NUDT2 (nudix hydrolase 2)
- PAICS (phosphoribosylaminoimidazole carboxylase and phosphoribosylaminoimidazolesuccinocarboxamide synthase)
- PAPSS1 (3'-phosphoadenosine 5'-phosphosulfate synthase 1)
- PAPSS2 (3'-phosphoadenosine 5'-phosphosulfate synthase 2)
- PPAT (phosphoribosyl pyrophosphate amidotransferase)
- QPRT (quinolinate phosphoribosyltransferase)
- RFK (riboflavin kinase)
- RRM1 (ribonucleotide reductase catalytic subunit M1)
- SLC25A13 (solute carrier family 25 member 13)
- SLC25A51 (solute carrier family 25 member 51)
- SLC4A4 (solute carrier family 4 member 4)
- SLC4A7 (solute carrier family 4 member 7)
- STOML2 (stomatin like 2)
- TGFB1 (transforming growth factor beta 1)
- TK1 (thymidine kinase 1)
- TK2 (thymidine kinase 2)
- TYMS (thymidylate synthetase)
- UCK1 (uridine-cytidine kinase 1)
- UCK2 (uridine-cytidine kinase 2)
- UCKL1 (uridine-cytidine kinase 1 like 1)
- UMPS (uridine monophosphate synthetase)
- UPP1 (uridine phosphorylase 1)
- UPP2 (uridine phosphorylase 2)

GO term: nucleotide biosynthetic process
The chemical reactions and pathways resulting in the formation of nucleotides, any nucleoside that is esterified with (ortho)phosphate or an oligophosphate at any hydroxyl group on the glycose moiety; may be mono-, di- or triphosphate; this definition includes cyclic-nucleotides (nucleoside cyclic phosphates).
Identifier: GO:0009165
Synonyms: nucleotide anabolism; nucleotide biosynthesis; nucleotide formation; nucleotide synthesis
Parent terms: is a nucleotide metabolic process; is a nucleoside phosphate biosynthetic process
Child terms with annotated genes: purine nucleotide biosynthetic process (119); pyrimidine nucleotide biosynthetic process (31); cyclic nucleotide biosynthetic process (24); ribonucleotide biosynthetic process (108); 2'-deoxyribonucleotide biosynthetic process (13); diadenosine polyphosphate biosynthetic process (1); pyridine nucleotide biosynthetic process (19); nucleotide salvage (23); flavin adenine dinucleotide biosynthetic process (1)
